Organism: Schizosaccharomyces pombe
Source: PomBase single-locus phenotype annotations

Genes whose perturbation gives this phenotype (1):
- mid1 (anillin-related medial ring protein Mid1): mid1delta (deletion, microscopy) PMID:33496728

Phenotype: narrow protein radial density distribution in medial cortical node during mitotic interphase
A cell phenotype observed in the vegetative growth phase of the life cycle in which a protein located in the medial cortical nodes occupies an area with a smaller radius than normal during interphase of the mitotic cell cycle. The nodes are "precursor" nodes that exist before the contractile ring is formed.
Identifier: FYPO:0007830
Synonyms: decreased protein radial density distribution in medial cortical node during mitotic interphase; decreased protein RDD in medial cortical node during mitotic interphase; narrow protein radial density distribution in medial cortical node during interphase of mitotic cell cycle; narrow protein radial density distribution in medial cortical node during mitotic interphase during vegetative growth; narrow protein RDD in medial cortical node during mitotic interphase; narrow radial density distribution of protein in medial cortical node during mitotic interphase
Parent terms: is a abnormal protein localization to medial cortical node
